# positive regulation of telomerase RNA localization to Cajal body

Organism: Rattus norvegicus
Source: Gene Ontology annotations
Aspect: biological process
Evidence codes: IEA electronic annotation; ISO sequence orthology

Any process that activates or increases the frequency, rate or extent of telomerase RNA localization to Cajal body.

Genes annotated directly (4):
- Cct2 (chaperonin containing TCP1 subunit 2): involved in, IEA; ISO
- Cct4 (chaperonin containing TCP1 subunit 4): involved in, IEA; ISO
- Dkc1 (dyskerin pseudouridine synthase 1): involved in, ISO
- Tcp1 (t-complex 1): involved in, ISO

Identifier: GO:1904874
Synonyms: up regulation of telomerase RNA localization to Cajal body; up-regulation of telomerase RNA localization to Cajal body; upregulation of telomerase RNA localization to Cajal body
Parent terms: is a positive regulation of biological process; is a regulation of telomerase RNA localization to Cajal body
Regulates: positively regulates telomerase RNA localization to Cajal body
